Disease: autosomal recessive nonsyndromic deafness 122
Species: Caenorhabditis elegans
Database: Alliance of Genome Resources disease annotations
Description: An autosomal recessive nonsyndromic deafness characterized by postnatal onset of sensorineural hearing loss, affecting high frequencies first and progressing to deficits in all frequencies, that results in deafness by the second or third decade and has material basis in compound heterozygous mutation in the TMTC4 gene on chromosome 13q32.
Identifier: DOID:0070669
Synonyms: DEAFNESS, AUTOSOMAL RECESSIVE 122; DFNB122; HEARING LOSS, AUTOSOMAL RECESSIVE 122
Parent terms: is a autosomal recessive nonsyndromic deafness
Evidence codes: IEA electronic annotation

Associated genes (1):
- F38B6.6 (Protein O-mannosyl-transferase F38B6.6): implicated via orthology, IEA based on TMTC4 (Hsa), Tmtc4 (Mmu)
